Organism: Mus musculus
Source: Alliance of Genome Resources disease annotations
Evidence codes: IEA electronic annotation

Associated genes (2):
- Nppb (natriuretic peptide type B): marker via orthology, IEA based on NPPB (Hsa)
- Hspa1a (heat shock protein family A (Hsp70) member 1A): marker via orthology, IEA based on HSPA1A (Hsa)

Disease: systolic heart failure
Heart failure caused by abnormal myocardial contraction during SYSTOLE leading to defective cardiac emptying.
Identifier: DOID:9651
Synonyms: Systolic Heart Failures
Parent terms: is a congestive heart failure
